microRNA set: sphingomyelin catabolic process (GO:0006685)
Species: Homo sapiens
Database: miEAA, GO Annotations indirect mature

microRNAs (15):
- hsa-miR-124-3p
- hsa-miR-1289
- hsa-miR-16-5p
- hsa-miR-26b-5p
- hsa-miR-302c-5p
- hsa-miR-3184-3p
- hsa-miR-3198
- hsa-miR-331-3p
- hsa-miR-335-5p
- hsa-miR-3691-3p
- hsa-miR-376a-5p
- hsa-miR-4294
- hsa-miR-4309
- hsa-miR-516b-5p
- hsa-miR-552-5p
